# GOBP_GLUTAMATE_SECRETION

Organism: Mus musculus
Source: MSigDB 2026.2.Mm, GO biological process

glutamate secretion

Members (47):
Abcc8 Adora1 Adora2a Apba1 Avp Avpr1a Avpr1b Bdnf Best1 Cck Dpysl2 Dtnbp1 Gabbr1 Gipc1 Gja1 Grin2b Grm2 Grm7 Homer2 Hrh3 Htr6 Il1b Il1rn Kcnj8 Kcnk1
Kcnk2 Kmo Myo6 Nf1 Npy5r Nr3c1 Ntrk2 Ntsr1 P2rx7 Pak1 Pianp Prkg1 Ptger2 Ptgs2 Rab3gap1 Slc38a2 Snap25 Snca Stxbp1 Syt4 Trh Trpv1

Exact source: GO:0014047
